HP_ABNORMALITY_OF_DNA_REPAIR
Homo sapiens, MSigDB 2026.2.Hs, Human Phenotype Ontology

Abnormality of DNA repair. An abnormality of the process of DNA repair, that is, of the process of restoring DNA after damage. [https://orcid.org/0000-0002-0736-9199]

Exact source: HP:0003254

Members (23):
AARS1, CARS1, DBR1, DDB2, ERCC2, ERCC3, ERCC4, ERCC5, ERCC6, FAAP100, FANCA, FANCC, FANCD2, FANCE, GTF2E2, GTF2H5, MPLKIP, RNF113A, RPL17, TARS1, TOP2B, XPA, XPC
